Disease: mycosis fungoides
Species: Rattus norvegicus
Database: Alliance of Genome Resources disease annotations
Description: A chronic, malignant T-cell lymphoma of the skin. In the late stages, the LYMPH NODES and viscera are affected.
Identifier: DOID:8691
Synonyms: MF; mycosis fungoides lymphoma
Parent terms: is a primary cutaneous T-cell non-Hodgkin lymphoma
Evidence codes: IEA electronic annotation

Associated genes (5):
- Clu (clusterin): marker via orthology, IEA based on CLU (Hsa)
- Hif1a (hypoxia inducible factor 1 subunit alpha): marker via orthology, IEA based on HIF1A (Hsa)
- RT1-B (RT1 class II, locus B): implicated via orthology, IEA based on HLA-DQB1 (Hsa)
- RT1-Bb (RT1 class II, locus Bb): implicated via orthology, IEA based on HLA-DQB1 (Hsa)
- Sod2 (superoxide dismutase 2): marker via orthology, IEA based on SOD2 (Hsa)
